GO term: proteasome regulatory particle, lid subcomplex
Species: Rattus norvegicus
Database: Gene Ontology annotations
Description: The subcomplex of the proteasome regulatory particle that forms the peripheral lid, which is added on top of the base subcomplex.
Identifier: GO:0008541
Parent terms: is a protein-containing complex; part of proteasome regulatory particle
Aspect: cellular component
Evidence codes: IBA biological aspect of ancestor; IEA electronic annotation; ISO sequence orthology

Genes annotated directly (2):
- Sem1 (SEM1 26S proteasome subunit): part of, IEA
- Psmd14 (proteasome 26S subunit, non-ATPase 14): part of, IEA; ISO

Genes annotated directly: part of, IBA (4):
Adrm1, Psmd11, Psmd13, Psmd8
